microRNA set: Mafk
Species: Mus musculus
Database: miEAA, NPInter mature

microRNAs (8):
mmu-miR-1960, mmu-miR-218-2-3p, mmu-miR-290a-3p, mmu-miR-292a-3p, mmu-miR-325-3p, mmu-miR-339-3p, mmu-miR-467a-3p, mmu-miR-690
